# cell-matrix adhesion

Organism: Sus scrofa
Source: Gene Ontology annotations
Aspect: biological process
Evidence codes: IBA biological aspect of ancestor; IEA electronic annotation; ISS sequence or structural similarity

The binding of a cell to the extracellular matrix via adhesion molecules.

Genes annotated directly (3):
- RHOA (ras homolog family member A): involved in, ISS
- NID2 (nidogen 2): involved in, IEA; IBA
- ITGB4 (integrin subunit beta 4): involved in, IEA; IBA

Genes annotated directly: involved in, IBA (22):
CD34 CD96 FERMT1 FERMT3 FN1 FRAS1 FREM1 FREM2 ILK ITGA2B ITGA3 ITGA5 ITGA7 ITGAD ITGAE ITGB6 ITGB7 ITGBL1 LOC100519473 MSLN OTOA STRC

Genes annotated directly: involved in, IEA (24):
- ADAM9 (ADAM metallopeptidase domain 9)
- ADAMTS12 (ADAM metallopeptidase with thrombospondin type 1 motif 12)
- ANGPTL3 (angiopoietin like 3)
- CD63 (CD63 molecule)
- EMILIN1 (elastin microfibril interfacer 1)
- EMP2 (epithelial membrane protein 2)
- EPDR1 (ependymin related 1)
- HOXD3 (homeobox D3)
- ITGA6 (integrin subunit alpha 6)
- ITGB3 (integrin subunit beta 3)
- L1CAM (L1 cell adhesion molecule)
- LIMS1 (LIM zinc finger domain containing 1)
- MADCAM1 (mucosal vascular addressin cell adhesion molecule 1)
- MKLN1 (muskelin 1)
- MUC4 (mucin 4, cell surface associated)
- NID1 (nidogen 1)
- PLAUR (plasminogen activator, urokinase receptor)
- SNED1 (sushi, nidogen and EGF like domains 1)
- SVEP1 (sushi, von Willebrand factor type A, EGF and pentraxin domain containing 1)
- TECTA (tectorin alpha)
- TIAM1 (TIAM Rac1 associated GEF 1)
- TSC1 (TSC complex subunit 1)
- VCAM1 (vascular cell adhesion molecule 1)
- ZYX (zyxin)

Genes annotated directly: involved in, IBA; IEA (14):
FERMT2, FGG, HPSE, ITGA1, ITGA10, ITGA11, ITGA2, ITGA8, ITGAL, ITGAV, ITGB1, ITGB2, ITGB5, VTN

Further genes annotated to more specific terms (16):
TSPAN11, RHOD, DDR1, THSD1, CTTN, PIP5K1A, SRC, BCR, ACTN3, PEAK1, RSL1D1, WHAMM, CORO2B, TAOK2, VWA2, CDH11

Identifier: GO:0007160
Parent terms: is a cell-substrate adhesion
Child terms with annotated genes: calcium-independent cell-matrix adhesion (1); focal adhesion assembly (15); smooth muscle cell-matrix adhesion (2)
